PAX4
Homo sapiens, miEAA, miRTarBase mature

microRNAs (13):
- hsa-miR-6867-5p
- hsa-miR-933
- hsa-miR-4783-5p
- hsa-miR-574-5p
- hsa-miR-4302
- hsa-miR-8061
- hsa-miR-33a-5p
- hsa-miR-586
- hsa-miR-4697-3p
- hsa-miR-6733-3p
- hsa-miR-223-3p
- hsa-miR-33b-5p
- hsa-miR-4760-5p
